# ephrin receptor activity

Organism: Homo sapiens
Source: Harmonizome dataset GO Molecular Function Annotations 2025
Set type: molecular function
Association: gene-molecular function associations from curated gene annotations
Measurement: association by literature curation

Combining with an ephrin to initiate a change in cell activity. (Gene Ontology, GO_0005003)

Genes (16):
EFNA3, EFNA4, EFNB3, EPHA1, EPHA10, EPHA3, EPHA4, EPHA5, EPHA6, EPHA7, EPHA8, EPHB1, EPHB2, EPHB3, EPHB4, EPHB6

Link: http://amigo.geneontology.org/amigo/term/GO:0005003
